Organism: Bos taurus
Source: Gene Ontology annotations
Aspect: biological process
Evidence codes: IEA electronic annotation

Genes annotated directly: involved in, IEA (11):
A0AAF6ZDH4, BMP4, BMP7, BMPR2, TMEM100, ADAMTS12, BMPR1B, BMP6, ACVRL1, GDF2, HEYL

Further genes annotated to more specific terms (34):
- ACVR1 (activin A receptor type 1)
- ACVR2A (activin A receptor type 2A)
- AMHR2 (anti-Mullerian hormone receptor type 2)
- ATF2 (activating transcription factor 2)
- BMP10 (bone morphogenetic protein 10)
- BMP2 (bone morphogenetic protein 2)
- BMP5 (bone morphogenetic protein 5)
- BMP8A (bone morphogenetic protein 8a)
- BMP8B (bone morphogenetic protein 8b)
- BMPR1A (bone morphogenetic protein receptor type 1A)
- CHRD (chordin)
- DDX5 (DEAD-box helicase 5)
- GDF3 (growth differentiation factor 3)
- GDF5 (growth differentiation factor 5)
- GDF6 (growth differentiation factor 6)
- GDF7 (growth differentiation factor 7)
- HIVEP1 (HIVEP zinc finger 1)
- HJV (hemojuvelin BMP co-receptor)
- LEFTY1 (left-right determination factor 1)
- MAPK3 (mitogen-activated protein kinase 3)
- MEGF8 (multiple EGF like domains 8)
- NFIA (nuclear factor I A)
- NOG (noggin)
- RGMA (repulsive guidance molecule BMP co-receptor a)
- SACK1G (scaffolding CK1 anchoring protein G)
- SCX (scleraxis bHLH transcription factor)
- SLC39A5 (solute carrier family 39 member 5)
- SMAD1 (SMAD family member 1)
- SMAD4 (SMAD family member 4)
- SMAD5 (SMAD family member 5)
- SMAD9 (SMAD family member 9)
- SOSTDC1 (sclerostin domain containing 1)
- TGFBR3 (transforming growth factor beta receptor 3)
- USP15 (ubiquitin specific peptidase 15)

GO term: cellular response to BMP stimulus
Any process that results in a change in state or activity of a cell (in terms of movement, secretion, enzyme production, gene expression, etc.) as a result of a bone morphogenetic protein (BMP) stimulus.
Identifier: GO:0071773
Synonyms: cellular response to bone morphogenetic protein stimulus
Parent terms: is a cellular response to growth factor stimulus; is a response to BMP
Child terms with annotated genes: BMP signaling pathway (42)
